CEBPD (CCAAT enhancer binding protein delta)
Homo sapiens, ChEA3 tissue library, retina

Content: genes co-expressed with the factor in samples of this tissue

Co-expressed genes (300):
SERPINB1 IL20RA BCL6 F13A1 IFITM3 MT1A SDR16C5 DEFB1 MYH14 ALOX15B HSD11B1 CLU C1QB CHI3L1 DIRAS3 EDN3 CBLC CD14 SIGLEC1 VAV3 TMEM176B ABCA8 EHF YBX3 GNA15
RSPO4 CAMP GPR15LG LYVE1 HCAR3 CSTA IFITM1 GJA3 ST14 S100A9 OR7C1 SCARA5 CNFN KRT17 A2M STOM MMP3 CH507-152C13.3 IGFBP5 LYPD3 CRYBB1 CALML5 CRYBA4 TMEM114 DSG3
AEBP1 CRYBB2 KLF9 APOD SAA1 S100A14 CRYBA2 LAD1 PI3 BFSP2 BFSP1 KRT14 SERPINB3 OVOL1 KIAA0040 CRYGS MIP FGFBP1 TMEM176A LGSN AL031664.1 CRYBA1 GSN VCAM1 FGF7
JUNB LGALS7B AQP5 KRT24 IGHV4-55 HCAR2 LY6D RP11-597M17.2 KRT5 CRYBB3 PRX CLDN17 CRYAB SPRR2E GJA8 C1QA NDNF CRNN COL17A1 CCL21 SPRR3 SERPING1 DEFB4A CRISPLD2 KRTDAP
CRCT1 SPRR1A RP11-483E23.5 SPRR1B IGHV3OR16-8 KRT6A KRT6C FKBP5 SPRR2A EDNRB KRT6B MT1CP RNASEH2CP1 CH17-212P11.5 OR4A12P TRBJ1-4 MT1X POU5F1P7 SPRR2D TRAV8-4 IGHV3-65 RARRES1 CTC-518B2.8 DEFB4B FCGBP
IFITM2 OR4A16 TRAV20 MMP10 DUSP1 UGT1A3 KRT16 CHI3L2 LIM2 ELANE CEACAM4 AQP3 EGLN3 AC007742.3 ELOCP26 MPZL2 LGALS3 CSF3 LGALS7 TOB1 HGD GJB2 TMPRSS11D DCN CLCA2
IFNGR1 PLA2G2A TNS4 IQGAP2 IRF6 PKP1 UPK1B LENEP ESRP1 GNG7 KRT16P4 BOLA3P2 MARCO CRYAA TMOD1 SLPI AQP7P5 ADIRF RP11-96J19.1 TACSTD2 EVPL KRT27 CRTAC1 IGHV1-46 GPX3
SCEL PKIG GJB5 TMEM100 ADORA2BP1 DEPP1 RNASE6 MYOC CRYGD PRYP4 ITPKC IGHV1-58 SLC2A3 HPGD RP11-123G9.1 PHYHIP ETNPPL CXCL14 MAP3K5 MAL YWHAEP7 HSPA2 IGHV1-45 FMOD TNFSF13
IL6ST MS4A4A TRGC2 CALML3 KRT12 AL365273.1 BHLHE40 APOBEC3A TRIM29 CRYGB SAA2 HCST IGFBP4 SERPINA3 ADH7 MUC21 WLS ITGB2 CFAP144P2 IL1RN SCNN1A GALNT3 GBP2 CD163 PDCD4
SIGLEC7 TMT1A KRT23 FAM20A TMIE IL13RA1 NBL1 EFHD1 RHCG C1QTNF1 IGLV8-61 RAI2 MRC1 VAMP8 STAT3 RP11-511B23.4 FMO2 ANGPTL7 PRELP VIT RP11-597M17.3 DMRTA2 KDF1 RBBP8NL HTRA1
GALNT15 C1orf116 VWA1 STAT5A TSHZ1 SPATA20P1 ZNF750 JAG1 TSC22D3 CRYGA LSP1 SYNM ETS2 ZNF886P FOXE3 IGKV2-30 KLK5 OSM PPL GJB6 PLVAP RPS23P8 CERS3 TGM1 CEACAM6
PDLIM3 USP9YP25 SEC16B AGR2 IL1R1 RASSF5 HTR2A EPAS1 CFB BCKDHA IRF4 SPRY1 TP63 C4B SLURP1 CLCA4 KRT223P ITGB6 AC087499.9 RP11-559N14.6 BAG1 PLAAT2 LPL KERA FOXC1
